ZNF316 (zinc finger protein 316)
Homo sapiens, ChEA3 tissue library, breast

Content: genes co-expressed with the factor in samples of this tissue

Co-expressed genes (300):
INTS1, TNRC18, RHOT2, FBRSL1, SNAPC4, FASTK, TAF1C, ANAPC2, ZNF865, LRCH4, INPPL1, RHBDF1, BRF1, CTBP1, MIB2, MAP3K11, CAPN15, PACS2, RNF31, PTOV1, GIGYF1, EML3, PPP1R16A, VPS9D1, SPPL2B,
CLCN7, PPP1R37, PPP1R12C, PFKL, WDR24, FBXL19, NEURL4, CLASRP, MTA1, ACAP3, KMT2B, FBXW5, ZFTRAF1, CEP170B, DGKQ, TMEM259, CAMSAP3, PWWP2B, FAAP100, MAU2, SGSM2, SLC38A10, TNK2, LZTS2, ZNF205,
AMDHD2, NPDC1, RFNG, RAB11FIP3, PKD1, MROH1, ZMIZ2, GLI4, TBC1D10B, PKD1P6, DGKZ, PIGQ, SCRIB, PKD1P1, CPSF1, RAB40C, MAFK, AKAP17A, RUSF1, REPIN1, OGFR, TYK2, ZNF213, GRK2, TELO2,
MAN2C1, D2HGDH, C1orf159, INPP5E, ZNF444, ATP13A1, AGAP3, SCAF1, PCED1A, ABCA2, TRMT2A, OBSL1, USP20, ATG4B, DMPK, FHIP2B, DENND4B, POLRMT, AP1G2, SGSH, ULK1, HIP1R, CRIP2, GAK, SSBP4,
TECPR1, PNKP, ARFGAP1, RABL6, WDR6, RABEP2, NCOR2, PLEKHH3, AP5Z1, NOXA1, ZC3H3, SBNO2, CC2D1A, KIFC2, HDAC10, PGAP6, MGRN1, BICRA, UBALD1, SIX5, SLC4A2, PIDD1, PCNX3, LMF1, ADCK5,
HSF1, DPP7, HGS, SLC25A29, RHPN1, IDUA, TUBGCP6, HOOK2, ABHD17A, RP11-1212A22.1, CAPN10, FBRS, BTBD2, EHMT2, ZNF768, SYMPK, DUS1L, TP53I13, NUMA1, TAF6L, FCSK, TSC2, GAA, CUL7, MAPK8IP3,
GPAA1, RING1, LAMA5, TRABD, MTSS2, TAFAZZIN, KCTD13, TCIRG1, TRAPPC14, PRR12, TEPSIN, CYBC1, RP11-958N24.1, ENGASE, AC138969.4, LZTR1, HEXD, LRRC45, ZNF598, SHARPIN, RAI1, LTBP3, E4F1, PLXNB2, ZBTB7B,
NPIPA1, ZNF862, FZR1, ADAMTS13, GRAMD1A, SLC2A4RG, TBKBP1, ATN1, STK25, MICALL2, CHKB-CPT1B, ZBTB48, STK11, LIME1, LRP3, RP11-274B21.3, RTEL1-TNFRSF6B, SLC12A7, FAM193B, CEP131, SLC75A1, ZNF282, PHRF1, NPEPL1, WASH7P,
ZNF467, ZNF512B, B4GALNT4, AGRN, NCKAP5L, NBEAL2, DOCK6, DCAF15, MZF1, ROGDI, ARVCF, STRN4, FLYWCH1, EDC4, SGSM3, CABIN1, TBC1D17, PPP6R2, CDC42BPG, ENKD1, PAK4, GPSM1, FKBP8, ABHD16B, NISCH,
DHX34, CFAP410, APBB3, ZC3H4, LMF2, CIC, IRF2BP1, MIIP, PTPN23, FBXO46, GPS1, SNRNP70, INTS11, SF3A2, WASH2P, PIP5K1C, CHTF18, ANKRD11, INO80E, WBP1, EPS8L1, RP11-514P8.6, TOP3B, SH3GLB2, HDAC7,
FAM234A, ARHGAP33, MED25, CHKB, PARP10, CSNK1G2, SIGIRR, IRF3, ARHGEF10L, EPS8L2, CUL9, AKAP8L, ANKRD13D, MMP17, MYL5, SHC2, ANO8, TMEM175, ZNF276, ZNF775, XRCC3, SLC12A9, HSF4, VPS51, POMT1,
PIEZO1, FIZ1, SCAP, WASH3P, HAGHL, HMG20B, DRC4, AJM1, ZNF783, RNF44, TUT1, AGAP6, LENG8, NME3, METTL25B, FRMD8, CAMTA2, PRSS22, KAT2A, PLXNA3, DVL3, MIDN, CICP14, INAFM1, RNPEPL1
